isoprenoid biosynthetic process
Candida albicans SC5314, Gene Ontology annotations

The chemical reactions and pathways resulting in the formation of an isoprenoid compound, isoprene (2-methylbuta-1,3-diene) or compounds containing or derived from linked isoprene (3-methyl-2-butenylene) residues.

Identifier: GO:0008299
Synonyms: isoprenoid anabolism; isoprenoid biosynthesis; isoprenoid formation; isoprenoid synthesis
Parent terms: is a isoprenoid metabolic process; is a lipid biosynthetic process
Child terms with annotated genes: isopentenyl diphosphate biosynthetic process (5); polyprenol biosynthetic process (4); terpenoid biosynthetic process (5)
Aspect: biological process
Evidence codes: IBA biological aspect of ancestor; IEA electronic annotation; ISS sequence or structural similarity

Genes annotated directly (7):
- BTS1 (farnesyltranstransferase): acts upstream of or within, IEA | involved in, IBA
- CAALFM_CR00570WA (trans-hexaprenyltranstransferase): acts upstream of or within, IEA | involved in, IBA
- ERG12 (mevalonate kinase): acts upstream of or within, IEA
- ERG13 (hydroxymethylglutaryl-CoA synthase): acts upstream of or within, IEA
- ERG20 (bifunctional (2E,6E)-farnesyl diphosphate synthase/dimethylallyltranstransferase): acts upstream of or within, ISS PMID:14653518
- HMG1 (hydroxymethylglutaryl-CoA reductase (NADPH)): acts upstream of or within, IEA | involved in, IBA
- IDI1 (isopentenyl-diphosphate delta-isomerase): acts upstream of or within, IEA

Further genes annotated to more specific terms (8):
CWH8, DPM2, DPP3, ERG7, ERG8, MVD, RER2, SRT1
